Organism: Homo sapiens
Source: Enrichr library Rummagene kinases
Set type: gene sets mined from supplementary tables of open-access papers
Resource: https://rummagene.com/

Genes (243):
AAGAB, AAMDC, ABCB9, ABHD6, ACOT7, ACP1, ACSF2, ADCY3, ADSL, AMACR, AMPD3, ANXA5, AP3D1, ARHGAP21, ARHGEF10, ARL3, ARNT2, ASAH1, ASAP2, ASPHD1, ASRGL1, ATP13A1, ATP13A2, AUH, B3GAT3,
BCS1L, C2CD2L, CALU, CAMKK2, CAMLG, CAND2, CAPG, CAPN2, CARM1, CARMIL1, CARS2, CCDC92, CDH13, CENPV, CHL1, CORO1C, CORO7, COX11, CPNE8, CRAT, CS, CSAD, CSPG4, CTSB, CYBRD1,
CZIB, DAAM1, DBR1, DCPH1, DCUN1D2, DCXR, DEPTOR, DGKQ, DHRS11, DISP2, DLD, DLG1, DNAJB1, DNM3, DPYSL5, DUS2, ECH1, ECHDC1, ECI1, EFNA3, EHD4, EIF2B3, EIF2B5, EMB, EML2,
ENDOG, FAM120B, FAM162B, FARSB, FDXR, FHIP2B, FLAD1, FLNC, FOXRED1, FSCN1, GANAB, GATD1, GBA2, GIMAP4, GIMAP8, GMPPB, GOPC, GOT2, GPX1, GRK5, GSTP1, HARS2, HHATL, HINT3, HIP1R,
HLCS, HTT, IDH3A, IDUA, IFT122, ISOC1, ITGAM, IVD, JMJD7, KIAA1217, KIF21B, KYAT3, LACTB, LACTB2, LLGL1, LRPPRC, LRRC8A, LUZP1, LY6H, LYRM2, LYSMD2, MAN2C1, MAP1S, MECR, MELTF,
MGMT, MICAL3, MKRN2, MOXD1, MPI, MTHFR, NAA11, NADK2, NANS, NCOA7, NDUFS1, NEK4, NENF, NHERF2, NIPSNAP2, NIT1, NLRX1, NME1-NME2, NME2, NME2P1, NMRAL1, NOSTRIN, NRBF2, NRP1, NSF,
NT5C, NT5C2, NT5C3B, NUB1, NUCB2, NUDT6, OLFM2, PACSIN2, PAFAH1B2, PALM2AKAP2, PCK2, PCMT1, PDE4C, PDIA4, PDLIM2, PFKFB3, PGAM2, PGS1, PITPNC1, PLCB3, PLCG1, PLCL1, PLD1, PLEKHA6, PLXND1,
PML, PNKD, PNMA8B, PPCDC, PPOX, PRKCD, PSMB3, PTPMT1, RAB24, RAB27B, RAB5C, RABEPK, RASAL1, RCN1, RETREG2, RFT1, RGS6, RMDN3, RNH1, RPAP1, RPE, RPEL1, RWDD1, SEC14L2, SGTB,
SH3PXD2B, SHMT1, SLC24A4, SLC25A12, SLC25A22, SLC44A2, SNAP47, SNUPN, SNX19, SPAG7, SPRYD4, SUGP1, SUSD5, SWAP70, SYNM, TBC1D13, TGOLN2, TKT, TM7SF2, TMCC2, TMEM120A, TMEM163, TMEM175, TOM1L2, TPD52,
TPPP3, TRAP1, TREX1, TRIM47, TRMT11, TSTD1, TTC19, TTLL12, TXNDC5, TXNL4A, TYW5, ULK3, UROS, USP8, VASN, WBP2, WDSUB1, WIPI1

Gene list: PMC9219149-12916 2022 2408 MOESM1 ESM.docx-6-Table S7 The PWAS Of WHRadjBMI Integrating The WHRadjBMI GWAS N 694 649 With ROS MAP Human Brain Proteomic And Genetic Data N 376 Using FUSION ROS1
Study: PMC9219149
